Organism: Homo sapiens
Source: Enrichr library Rummagene transcription factors
Set type: gene sets mined from supplementary tables of open-access papers
Resource: https://rummagene.com/

Genes (14):
- ADH7 (alcohol dehydrogenase 7 (class IV), mu or sigma polypeptide)
- CD14 (CD14 molecule)
- CPNE8 (copine 8)
- CRYBB3 (crystallin beta B3)
- CXCL1 (C-X-C motif chemokine ligand 1)
- CXCL2 (C-X-C motif chemokine ligand 2)
- CXCL3 (C-X-C motif chemokine ligand 3)
- CXCL9 (C-X-C motif chemokine ligand 9)
- LCN2 (lipocalin 2)
- S100A8 (S100 calcium binding protein A8)
- S100A9 (S100 calcium binding protein A9)
- SAA1 (serum amyloid A1)
- SAA2 (serum amyloid A2)
- STEAP4 (STEAP4 metalloreductase)

Set: PMC6491424-41598 2019 Article 43248.nxml--PCN LPS Vs Control IRF6
Study: PMC6491424
